Organism: Mus musculus
Source: miEAA, GO Annotations indirect mature

microRNAs (1):
- mmu-miR-590-3p

microRNA set: protein insertion into plasma membrane (GO:0098737)
